# ubiquitin-like protein binding (GO:0032182)

Organism: Homo sapiens
Source: miEAA, GO Annotations indirect mature

microRNAs (137):
hsa-miR-1226-5p hsa-miR-6735-5p hsa-miR-6864-3p hsa-miR-299-5p hsa-miR-5680 hsa-miR-155-5p hsa-miR-764 hsa-miR-548d-3p hsa-miR-124-3p hsa-miR-5685 hsa-miR-4433a-3p hsa-miR-3616-3p hsa-miR-6511a-5p hsa-miR-4786-5p hsa-miR-30b-5p hsa-miR-6835-3p hsa-miR-3919 hsa-miR-4295 hsa-miR-7150 hsa-miR-6747-3p hsa-miR-3714 hsa-miR-6821-3p hsa-miR-302a-5p hsa-miR-3149 hsa-miR-5197-5p
hsa-miR-3672 hsa-miR-129-1-3p hsa-miR-539-5p hsa-miR-548bb-3p hsa-miR-130b-3p hsa-miR-4709-5p hsa-miR-6879-5p hsa-miR-185-5p hsa-miR-5580-3p hsa-miR-149-5p hsa-miR-1-3p hsa-miR-5192 hsa-miR-511-3p hsa-miR-1234-3p hsa-miR-4693-3p hsa-miR-569 hsa-miR-640 hsa-miR-371b-5p hsa-miR-6790-3p hsa-miR-4436b-3p hsa-miR-3606-3p hsa-miR-152-3p hsa-miR-26b-5p hsa-miR-27b-3p hsa-miR-130a-3p
hsa-miR-3663-5p hsa-miR-620 hsa-miR-3666 hsa-miR-6849-3p hsa-miR-3926 hsa-miR-4696 hsa-miR-106b-5p hsa-miR-6721-5p hsa-miR-4690-3p hsa-miR-148a-3p hsa-miR-5011-5p hsa-miR-27a-3p hsa-miR-6778-3p hsa-miR-30a-5p hsa-miR-6083 hsa-miR-5009-3p hsa-miR-4306 hsa-miR-7843-5p hsa-miR-4644 hsa-miR-548s hsa-miR-7107-5p hsa-miR-4736 hsa-miR-616-5p hsa-miR-30e-5p hsa-miR-223-5p
hsa-miR-298 hsa-miR-1207-5p hsa-miR-1303 hsa-miR-548z hsa-miR-548h-3p hsa-miR-1233-3p hsa-miR-1277-5p hsa-miR-4722-5p hsa-miR-6734-5p hsa-miR-513c-3p hsa-miR-4763-3p hsa-miR-1270 hsa-miR-372-5p hsa-miR-16-5p hsa-miR-3658 hsa-miR-3190-5p hsa-miR-6848-3p hsa-miR-19b-3p hsa-miR-6834-5p hsa-miR-301b-3p hsa-miR-30d-5p hsa-miR-371a-5p hsa-miR-4632-5p hsa-miR-375-3p hsa-miR-30c-5p
hsa-miR-3934-5p hsa-miR-192-5p hsa-miR-513a-3p hsa-miR-1910-3p hsa-miR-3942-3p hsa-miR-548ac hsa-miR-125a-3p hsa-miR-3910 hsa-miR-2053 hsa-miR-18a-5p hsa-miR-7852-3p hsa-miR-483-3p hsa-miR-1228-3p hsa-miR-301a-3p hsa-miR-381-3p hsa-miR-16-1-3p hsa-miR-4531 hsa-miR-3152-3p hsa-miR-148b-3p hsa-miR-3614-5p hsa-miR-6843-3p hsa-miR-19a-3p hsa-miR-491-3p hsa-miR-144-3p hsa-miR-191-5p
hsa-miR-624-3p hsa-miR-373-5p hsa-miR-215-5p hsa-miR-769-5p hsa-miR-5100 hsa-miR-2113 hsa-miR-378a-5p hsa-miR-300 hsa-miR-6831-3p hsa-miR-17-5p hsa-miR-129-2-3p hsa-miR-454-3p
